GO Biological Process Annotations 2025
Organism: Homo sapiens
Source: Harmonizome
curated annotations of genes with biological processes

## negative regulation of shelterin complex assembly
Genes: ZNF827

## negative regulation of ATP biosynthetic process
Any process that stops, prevents or reduces the frequency, rate or extent of ATP biosynthetic process. (Gene Ontology, GO_2001170)
Genes: ATP5IF1, PARP1, PID1

## actin filament debranching
Genes: GMFB, GMFG

## protein localization to nucleoplasm
Genes: NOP53, FYRD1

## regulation of negative chemotaxis
Any process that modulates the frequency, rate or extent of the directed movement of a motile cell or organism towards a lower concentration in a concentration gradient of a specific chemical. (Gene Ontology, GO_0050923)
Genes: ROBO1, ROBO2

## arsonoacetate metabolic process
The chemical reactions and pathways involving arsonoacetate, a synthetic, organic compound containing a single arsenic atom. Arsonoacetate and other arsenic containing compounds are used in agricultural applications as animal feed additives, cotton defoliants and post-emergence grass herbicides. (Gene Ontology, GO_0018872)
Genes: AS3MT, HEMK2

## calcium export from the mitochondrion
Genes: GHITM, LETM1, SLC8B1

## 7-methylguanosine mRNA capping
Addition of the 7-methylguanosine cap to the 5' end of a nascent messenger RNA transcript. (Gene Ontology, GO_0006370)
Genes: CMTR1, CMTR2, NCBP1, RAMAC, RNGTT, RNMT

## peripheral nervous system myelin maintenance
The process in which the structure and material content of mature peripheral nervous system myelin is kept in a functional state. (Gene Ontology, GO_0032287)
Genes: PRX, SOD1

## ciliary basal body-plasma membrane docking
Genes: CEP290, RAB3IP

## translation reinitiation
Genes: DENR, EIF3A, MCTS1

## endothelial cell-matrix adhesion
Genes: ADAMTS9

## protein localization to postsynaptic membrane
Genes: ZDHHC2

## atrial septum secundum morphogenesis
The process in which anatomical structure of an atrial septum secundum is generated and organized. (Gene Ontology, GO_0003290)
Genes: GATA4

## metanephric part of ureteric bud development
The development of the portion of the ureteric bud tube that contributes to the morphogenesis of the metanephros. (Gene Ontology, GO_0035502)
Genes: FOXJ1, PRKD2

## mammary gland duct morphogenesis
The process in which anatomical structures of the mammary ducts are generated and organized. Mammary ducts are epithelial tubes that transport milk. (Gene Ontology, GO_0060603)
Genes: CSF1R, EPHA2, PERP, SCRIB

## cysteine transmembrane transport
The directed movement of cysteine across a membrane. (Gene Ontology, GO_1903712)
Genes: MFSD12

## protein localization to bicellular tight junction
Genes: ACTG1, CDH5, F11R, TJP1

## maturation of 5S rRNA
Any process involved in the maturation of a precursor 5S ribosomal RNA (rRNA) molecule into a mature 5S rRNA molecule. (Gene Ontology, GO_0000481)
Genes: SART1

## regulation of testosterone biosynthetic process
Any process that modulates the frequency, rate or extent of testosterone biosynthetic process. (Gene Ontology, GO_2000224)
Genes: AKR1C3, BGLAP, DKKL1, GPRC6A, WNT4

## positive regulation of RNA binding
Genes: EIF3C, EIF3D, EIF3E, NCBP1

## nucleoid organization
Genes: CHCHD10

## positive regulation of DNA damage checkpoint
Any process that activates or increases the frequency, rate or extent of a DNA damage checkpoint. (Gene Ontology, GO_2000003)
Genes: CCAR2, MAP3K20, TELO2, TTI1, TTI2

## melanocyte adhesion
The attachment of a melanocyte to another cell via adhesion molecules. (Gene Ontology, GO_0097326)
Genes: KIT

## atrial cardiac muscle cell development
The process whose specific outcome is the progression of an atrial cardiac muscle cell over time, from its formation to the mature state. Cardiac muscle cells are striated muscle cells that are responsible for heart contraction. The atrium is the part of the heart that receives blood into the organ. (Gene Ontology, GO_0055014)
Genes: NKX2-5, NKX2-6

## box C/D sno(s)RNA processing
Genes: FBL, FBLL1, LARP7

## protein insertion into plasma membrane
Genes: TIRAP

## mitochondrial mRNA surveillance
The set of processes involved in identifying and degrading messenger RNA (mRNA) within the mitochondrion. (Gene Ontology, GO_0035946)
Genes: SUPV3L1

## negative regulation of apoptotic DNA fragmentation
Any process that stops, prevents or reduces the frequency, rate or extent of apoptotic DNA fragmentation. (Gene Ontology, GO_1902511)
Genes: DFFA, DFFB

## epidermal growth factor catabolic process
The chemical reactions and pathways resulting in the breakdown of epidermal growth factor (EGF), following internalization of the receptor-bound ligand into the signal-receiving cell. Full breakdown of epidermal growth factor results in a ligand that is unable to bind and activate its receptor. (Gene Ontology, GO_0007174)
Genes: RAB7A

